microRNA set: regulation of synapse maturation
Species: Homo sapiens
Database: miEAA, miRPathDB GO Biological process mature

microRNAs (10):
hsa-miR-1343-5p, hsa-miR-4700-5p, hsa-miR-3150a-3p, hsa-miR-637, hsa-miR-3175, hsa-miR-6763-5p, hsa-miR-4667-5p, hsa-miR-939-5p, hsa-miR-6825-5p, hsa-miR-8089
